hsa-miR-133a-3p
Homo sapiens, Harmonizome dataset MiRTarBase microRNA Targets

Link: http://mirtarbase.mbc.nctu.edu.tw/php/detail.php?mirtid=MIRT000329
Set type: microRNA
Association: target gene-microRNA associations from low-throughput or high-throughput microRNA targeting studies
Measurement: association by data aggregation

Genes (42):
ARL6IP1, ARPC5, BCAN, BCL2L1, CACNA1C, CASP9, CERS2, CNN2, COL1A1, DYNLT2B, EGFL7, EGFR, FAM120C, FBN1, FSCN1, FTL, GSTP1, HCN2, HCN4, KCNH2, KCNQ1, KRT7, LASP1, MCL1, MSN,
NR4A2, PIK3R2, PKM, PLEKHA3, PNP, PRDM16, PRELID1, RFT1, RGS3, SEC61B, SENP1, SMIM14, SP1, TAGLN2, TPM1, VEGFA, VKORC1
